Organism: Homo sapiens
Source: PANTHER Pathway, Enrichment Map gene sets

Genes (12):
ADAT2, DSCAML1, DTYMK, DUT, NME1, NME2, NME3, NME4, RRM1, RRM2, RRM2B, TYMS

Pathway: De novo pyrimidine deoxyribonucleotide biosynthesis
Identifier: P02739
